Organism: Gallus gallus
Source: Gene Ontology annotations
Aspect: biological process
Evidence codes: IEA electronic annotation

Genes annotated directly (1):
- ATP13A2 (ATPase 13A2): involved in, IEA

GO term: spermine transmembrane transport
The process in which spermine is transported across a membrane.
Identifier: GO:1903710
Parent terms: is a spermine transport; is a polyamine transmembrane transport
